Organism: Homo sapiens
Source: Probes & Drugs

Targets (13):
- PRKCA (protein kinase C alpha): biochemical pActivity 8.95
- PRKCB (protein kinase C beta): biochemical pActivity 8.88
- PRKCD (protein kinase C delta): biochemical pActivity 7.92
- PRKCE (protein kinase C epsilon): biochemical pActivity 9.09
- PRKCG (protein kinase C gamma): biochemical pActivity 8.82
- PRKCH (protein kinase C eta): biochemical pActivity 9.05
- PRKCI (protein kinase C iota): biochemical pActivity 8.22
- PRKCQ (protein kinase C theta): biochemical pActivity 9.14
- PRKCZ (protein kinase C zeta): biochemical pActivity 8.22
- PRKD1 (protein kinase D1): biochemical pActivity 8.22
- PRKD3 (protein kinase D3): biochemical pActivity 8.22
- TRPV4 (transient receptor potential cation channel subfamily V member 4): cellular pActivity 4.65
- VAV1 (vav guanine nucleotide exchange factor 1): biochemical pActivity 8.98

Compound: PHORBOL 12,13-DIBUTYRATE
